# progressive myoclonus epilepsy

Organism: Xenopus laevis
Source: Alliance of Genome Resources disease annotations
Evidence codes: IEA electronic annotation

A variable age at onset electroclinical syndrome characterized by a relentlessly progressive disease course until death.

Associated genes (6):
- sema6b.L (sema domain, transmembrane domain (TM), and cytoplasmic domain, (semaphorin) 6B L homeolog): implicated via orthology, IEA based on SEMA6B (Hsa)
- sema6b.S (sema domain, transmembrane domain (TM), and cytoplasmic domain, (semaphorin) 6B S homeolog): implicated via orthology, IEA based on SEMA6B (Hsa)
- slc7a6os.L (solute carrier family 7 member 6 opposite strand L homeolog): implicated via orthology, IEA based on SLC7A6OS (Hsa)
- optn.S (optineurin S homeolog): marker via orthology, IEA based on OPTN (Hsa)
- epm2a.L (epilepsy, progressive myoclonus type 2A, Lafora disease (laforin) L homeolog): implicated via orthology, IEA based on EPM2A (Hsa)
- optn.L (optineurin L homeolog): marker via orthology, IEA based on OPTN (Hsa)

Further genes annotated to more specific terms (25):
prdm8.S, gosr2.S, polg.L, cstb.S, cstb.L, nhlrc1.L, atn1.L, cers1.L, kctd7.S, prickle1.S, cers1.S, prickle1.L, lmnb2.L, scarb2.S, kcnc1.S, prdm8.L, gys1.L, scarb2.L, lmnb2.S, kcnc1.L, kctd7.L, gosr2.L, gys1.S, asah1.L, atn1.S

Identifier: DOID:891
Synonyms: atypical inclusion body disease; atypical inclusion-body diseases; Biotin-Responsive Encephalopathies; Biotin Responsive Encephalopathy; Familial Progressive Myoclonic Epilepsy; May White syndrome
Parent terms: is a variable age at onset electroclinical syndrome; is a Myoclonic Epilepsies
Child terms with annotated genes: dentatorubral-pallidoluysian atrophy (2); sensory ataxic neuropathy, dysarthria, and ophthalmoparesis (1); progressive myoclonus epilepsy 4 (2); progressive myoclonus epilepsy 10 (2); progressive myoclonus epilepsy 3 (2); progressive myoclonus epilepsy 7 (2); progressive myoclonus epilepsy 6 (2); progressive myoclonus epilepsy 9 (2); progressive myoclonus epilepsy 8 (2); spinal muscular atrophy with progressive myoclonic epilepsy (1); Lafora disease (4); Unverricht-Lundborg syndrome (4)
